Organism: Sus scrofa
Source: Gene Ontology annotations
Aspect: biological process
Evidence codes: IEA electronic annotation

Genes annotated directly (3):
- MIP (major intrinsic protein of lens fiber): involved in, IEA
- LOC100152566 (N-acetyllactosaminide beta-1,6-N-acetylglucosaminyl-transferase): involved in, IEA
- FOXC1 (forkhead box C1): involved in, IEA

GO term: maintenance of lens transparency
A homeostatic process in which the lens is maintained in a highly refractive, transparent state to allow for optimal focusing of light on the retina.
Identifier: GO:0036438
Synonyms: maintenance of ocular lens transparency; preservation of lens transparency
Parent terms: is a tissue homeostasis
